Cell type: myoepithelial, large intestine
Species: Homo sapiens
Database: Human Reference Atlas ASCT+B tables
Located in: eccrine sweat gland; apocrine gland
Organ: large intestine

Gene markers (1):
ACTA1

Protein markers (1):
ACTA1
